trans-synaptic signaling (GO:0099537)
Mus musculus, miEAA, GO Annotations indirect mature

microRNAs (23):
mmu-let-7b-5p mmu-miR-1192 mmu-miR-137-3p mmu-miR-149-5p mmu-miR-15a-5p mmu-miR-181a-5p mmu-miR-190a-5p mmu-miR-24-3p mmu-miR-26a-5p mmu-miR-30e-5p mmu-miR-325-3p mmu-miR-34b-5p mmu-miR-466b-3p mmu-miR-466c-3p mmu-miR-466p-3p mmu-miR-495-3p mmu-miR-5098 mmu-miR-5101 mmu-miR-541-5p mmu-miR-592-5p mmu-miR-669n mmu-miR-7b-5p mmu-miR-9-5p
